# Decreased B-1 B Cell Number MP:0004978

Organism: Mus musculus
Source: Enrichr library MGI Mammalian Phenotype Level 4 2024
Set type: genes associated with a phenotype
Resource: http://www.informatics.jax.org/

Genes (46):
- Cd79a (CD79A antigen (immunoglobulin-associated alpha))
- Atp11c (ATPase, class VI, type 11C)
- Notch2 (notch 2)
- Diaph1 (diaphanous related formin 1)
- Btk (Bruton agammaglobulinemia tyrosine kinase)
- Stk4 (serine/threonine kinase 4)
- Ms4a1 (membrane-spanning 4-domains, subfamily A, member 1)
- Bcl10 (B cell leukemia/lymphoma 10)
- Cd79b (CD79B antigen)
- Rel (Rel proto-oncogene, NFKB subunit)
- Pld4 (phospholipase D family member 4)
- Il7r (interleukin 7 receptor)
- Pax5 (paired box 5)
- Pdcd1 (programmed cell death 1)
- Prkdc (protein kinase, DNA activated, catalytic polypeptide)
- Arhgef1 (Rho guanine nucleotide exchange factor 1)
- Myb (Myb proto-oncogene, transcription factor)
- Pik3cd (phosphatidylinositol-4,5-bisphosphate 3-kinase catalytic subunit delta)
- Cyld (CYLD lysine 63 deubiquitinase)
- Vav1 (vav guanine nucleotide exchange factor 1)
- Pfdn1 (prefoldin 1)
- Cd19 (CD19 antigen)
- Arid3a (AT-rich interaction domain 3A)
- Prkcb (protein kinase C, beta)
- Nfkb1 (nuclear factor of kappa light polypeptide gene enhancer in B cells 1, p105)
- Ebf1 (early B cell factor 1)
- Il5ra (interleukin 5 receptor, alpha)
- Dock8 (dedicator of cytokinesis 8)
- Rac2 (Rac family small GTPase 2)
- Cd81 (CD81 antigen)
- Ptpn2 (protein tyrosine phosphatase, non-receptor type 2)
- Pik3r1 (phosphoinositide-3-kinase regulatory subunit 1)
- Bst1 (bone marrow stromal cell antigen 1)
- Dll1 (delta like canonical Notch ligand 1)
- Ighm (immunoglobulin heavy constant mu)
- Ptpn6 (protein tyrosine phosphatase, non-receptor type 6)
- Lyn (Lyn proto-oncogene, Src family tyrosine kinase)
- Spns2 (SPNS lysolipid transporter 2, sphingosine-1-phosphate)
- THUMPD3-AS1
- Zeb1 (zinc finger E-box binding homeobox 1)
- Jak3 (Janus kinase 3)
- Wbp1l (WW domain binding protein 1 like)
- Sh3bp2 (SH3-domain binding protein 2)
- Stat1 (signal transducer and activator of transcription 1)
- Pou2f2 (POU domain, class 2, transcription factor 2)
- Sppl2a (signal peptide peptidase like 2A)
